Set: axial mesoderm
Species: Danio rerio
Database: FishEnrichr library Phenotype GeneRIF Predicted zscore
Set type: genes predicted for the term from their co-expression with genes already linked to it

Genes (106):
actl6a ajuba alcamb apela arf1 arf5 bmp2b bms1 ccnd1 ccndx cdkn1ca cdx1a cdx4 cers2b crabp2b cyp26a1 ddx27 ddx39ab dkc1 dld dlx3b dpy30 dvl2 efnb2b elavl1a
etv4 eve1 ewsr1a fbl fezf2 fgf3 fgf8a fgfr1a foxi1 fzd7a fzd7b gar1 gbx1 gpc4 gsc hdac1 her1 her7 her8a hes3 hes6 hoxb1a hoxc9a hspb1 id1
igf2bp1 irx7 ism1 kri1 lamb1a lfng lft1 meox1 metap2b msgn1 myf5 ncaph nkx2.7 nog1 nom1 nop10 nucleolin nusap1 olig4 panx1a pes1 pnn polr1d prim1 psenen
rarab rax rbmx ror2 rps19 ruvbl2 ryk sae1 sec13 sec31a selenoh sfrp1a smarca4a smo snai1a snu13b snw1 ssrp1a tbx16 tbxta tfap2a tfap2c tp53 tp63 vangl2
vox wls wnt5b yap1 ybx1 znf503
